# mir-208

Organism: Rattus norvegicus
Source: miEAA, miRBase Family precursor

microRNAs (3):
rno-mir-208a, rno-mir-208b, rno-mir-3546
